spastic quadriplegic cerebral palsy
Homo sapiens, Rat Genome Database disease ontology annotations

A spastic cerebral palsy that is characterized by non-progressive, variable spastic quadriparesis in multiple members of a family, in the absence of additional factors complicating pregnancy or birth, affecting all four limbs, and with difficulty with walking and talking.

Identifier: DOID:10970
Synonyms: inherited congenital spastic quadriplegia; inherited congenital spastic tetraplegia; quadriplegic infantile cerebral palsy; spastic quadriplegia; tetraplegic infantile cerebral palsy
Parent terms: is a spastic cerebral palsy
Child terms with annotated genes: Halperin-Birk syndrome (1); spastic quadriplegic cerebral palsy 2 (1); spastic quadriplegic cerebral palsy 3 (1); hereditary spastic paraplegia 47 (2); hereditary spastic paraplegia 50 (2); hereditary spastic paraplegia 51 (1); hereditary spastic paraplegia 52 (1); Neurodevelopmental Disorder with Progressive Spasticity and Brain White Matter Abnormalities (2); Neurodevelopmental Disorder with Spastic Quadriplegia and Brain Abnormalities with or without Seizures (1)
Evidence codes: IAGP association of genotype and phenotype

Genes annotated directly (11):
- TUBB4A (tubulin beta 4A class IVa): IAGP from ClinVar PMID:25741868
- CHRNA2 (cholinergic receptor nicotinic alpha 2 subunit): IAGP from ClinVar PMID:28492532
- ISCA2 (iron-sulfur cluster assembly 2): IAGP from ClinVar PMID:25539947
- CLN8 (CLN8 transmembrane ER and ERGIC protein): IAGP from ClinVar PMID:21990111
- MECP2 (methyl-CpG binding protein 2): IAGP from ClinVar PMID:10767337
- EIF2B3 (eukaryotic translation initiation factor 2B subunit gamma): IAGP from ClinVar PMID:25741868
- UBR5 (ubiquitin protein ligase E3 component n-recognin 5): IAGP from ClinVar PMID:23029623
- PIGT (phosphatidylinositol glycan anchor biosynthesis class T): IAGP from ClinVar PMID:25741868
- MT-TL1 (mitochondrially encoded tRNA leucine 1 (UUA/G)): IAGP from ClinVar PMID:10799437
- ZFX (zinc finger protein X-linked): IAGP from ClinVar PMID:25741868
- UPF3B (UPF3B regulator of nonsense mediated mRNA decay): IAGP from ClinVar PMID:16199547

Genes annotated directly: IAGP from ClinVar (4):
LSM7, MYT1L, POLR3B, SLC1A4

Further genes annotated to more specific terms (11):
ADD3, AP4B1, AP4E1, AP4M1, AP4S1, GAD1, HPDL, KANK1, SEC31A, WASHC5, WDR45B
